Organism: Homo sapiens
Source: Probes & Drugs

Targets (8):
- ALDH1A1 (aldehyde dehydrogenase 1 family member A1): biochemical pActivity 5.05
- FFP: biochemical pActivity 4.4
- KMT2A (lysine methyltransferase 2A): biochemical pActivity 4.95
- MEN1 (menin 1): biochemical pActivity 4.95
- NPC1 (NPC intracellular cholesterol transporter 1): biochemical pActivity 5.45
- PHKA2 (phosphorylase kinase regulatory subunit alpha 2): biochemical pActivity 4.4
- RAB9A (RAB9A, member RAS oncogene family): biochemical pActivity 6.2
- TGR: biochemical pActivity 5.5

Compound: WAY-323876
